Organism: Mus musculus
Source: miEAA, GO Annotations indirect mature

microRNAs (1):
- mmu-miR-149-5p

microRNA set: negative regulation of protein ADP-ribosylation (GO:0010836)
